Gene set: bile duct adenoma
Species: Homo sapiens
Database: Harmonizome dataset DISEASES Text-mining Gene-Disease Association Evidence Scores
Description: An adenoma and biliary tract cancer that results_in a small firm white nodule with multiple bile ducts that are located_in a fibrous stroma. (Human Disease Ontology, DOID_5381)
Set type: disease
Association: gene-disease associations from automated text-mining of biomedical literature
Measurement: association by text-mining

Genes (19):
MUC6 CYS1 TFF2 BANF1 EIF3A S100P ASXL1 KRT7 EZH2 NCAM1 CDX2 TAP1 TP53 MUC5B CDKN2A SLC2A1 IGF2 KRT20 MUC1
